Organism: Mus musculus
Source: miEAA, GO Annotations indirect mature

microRNAs (3):
- mmu-miR-17-5p
- mmu-miR-29c-3p
- mmu-miR-21a-5p

microRNA set: RNA localization (GO:0006403)
